Organism: Drosophila melanogaster
Source: Alliance of Genome Resources disease annotations
Evidence codes: IEA electronic annotation

Associated genes (4):
- Mdr65 (Multi drug resistance 65): implicated via orthology, IEA based on ABCB4 (Hsa)
- CG10226 (uncharacterized protein): implicated via orthology, IEA based on ABCB4 (Hsa)
- Mdr49 (Multi drug resistance 49): implicated via orthology, IEA based on ABCB4 (Hsa)
- Mdr50 (Multi drug resistance 50): implicated via orthology, IEA based on ABCB4 (Hsa)

Disease: progressive familial intrahepatic cholestasis 3
A progressive familial intrahepatic cholestasis characterized by autosomal recessive inheritance of intrahepatic cholestasis and elevated serum GGT1 activity that has material basis in mutation in the ABCB4 gene on chromosome 7q21.12.
Identifier: DOID:0070223
Synonyms: ABCB4-related intrahepatic cholestasis; low gamma-GT familial intrahepatic cholestasis; MDR3 Deficiency; PFIC3; progressive familial intrahepatic cholestasis 3 (PFIC 3); progressive familial intrahepatic cholestasis 3 (PFIC3)
Parent terms: is a autosomal recessive disease; is a progressive familial intrahepatic cholestasis
